KNSTRN (Homo sapiens): relations recorded in curated interaction databases

KNSTRN interacts with ABI2 (IntAct/BioGRID) [PMID 32296183]; ANGPT4 (BioGRID) [PMID 33961781]; BCAR1 (BioGRID) [PMID 33001583]; BEX2 (IntAct/BioGRID) [PMID 32296183]; BORCS6 (IntAct/BioGRID) [PMID 26186194, 28514442, 33961781, 34079125]; CAMSAP2 (BioGRID) [PMID 34079125]; CCDC22 (BioGRID) [PMID 33961781]; CCDC89 (IntAct/BioGRID) [PMID 28514442, 33961781]; CCDC93 (BioGRID) [PMID 33961781]; CDK5RAP2 (BioGRID) [PMID 33961781]; CEP170 (BioGRID) [PMID 26186194]; CEP44 (IntAct/BioGRID) [PMID 26638075]; CHMP1B (IntAct/BioGRID/HPRD) [PMID 16730941]; CLU (BioGRID) [PMID 17974975]; CLUH (BioGRID) [PMID 33961781, 35012549]; COMMD3 (BioGRID) [PMID 33961781]; COPS7B (IntAct/BioGRID) [PMID 28514442, 33961781]; DCTN1 (IntAct/BioGRID) [PMID 26638075, 34079125]; DEUP1 (IntAct/BioGRID) [PMID 26186194, 28514442, 33961781]; DISC1 (IntAct) [PMID 31413325]; DYNLL1 (IntAct/BioGRID) [PMID 20360068, 26496610, 33961781, 35271311]; DYNLL2 (BioGRID) [PMID 33961781, 35271311]; ENO1 (BioGRID) [PMID 22658674]; GNG10 (BioGRID) [PMID 33961781]; HAUS3 (BioGRID) [PMID 33961781].
KNSTRN interacts with HDLBP (BioGRID) [PMID 36244648]; HSPA1A (BioGRID) [PMID 24718257]; HSPA1B (BioGRID) [PMID 24718257]; HSPA5 (IntAct/BioGRID) [PMID 26496610]; HSPA6 (BioGRID) [PMID 24718257]; HSPA7 (BioGRID) [PMID 24718257]; HSPA8 (BioGRID) [PMID 24718257]; HSPB1 (IntAct/BioGRID) [PMID 25277244]; HTT (IntAct) [PMID 32814053]; IFT20 (IntAct/BioGRID) [PMID 32296183]; IFT57 (IntAct/BioGRID) [PMID 26186194, 28514442, 33961781]; IFT74 (IntAct/BioGRID) [PMID 28514442, 33961781]; KIF14 (BioGRID) [PMID 31586073]; KIF22 (IntAct/BioGRID) [PMID 26496610]; KRT8 (BioGRID) [PMID 34079125]; KXD1 (BioGRID) [PMID 33961781]; LPAR2 (BioGRID) [PMID 33961781]; MAPK6 (IntAct/BioGRID) [PMID 21900206]; MAPRE1 (IntAct/BioGRID) [PMID 26496610, 32296183, 34079125, 35271311]; MAPRE3 (IntAct/BioGRID) [PMID 32296183, 34079125]; MECOM (BioGRID) [PMID 23858473]; MOSPD2 (IntAct) [PMID 29858488]; MOV10 (BioGRID) [PMID 22658674]; MPHOSPH6 (BIND/IntAct/HPRD) [PMID 15231747]; MYCBP (BioGRID) [PMID 33961781].
KNSTRN interacts with NCKAP5 (BioGRID) [PMID 33961781]; NEDD9 (IntAct) [PMID 20360068]; NIN (BioGRID) [PMID 28718761]; NUPR1 (IntAct/DIP/BioGRID) [PMID 16478804, 19650074]; NXF1 (BioGRID) [PMID 22658674]; OIP5 (IntAct/BioGRID) [PMID 32296183]; PALS2 (BioGRID/HPRD) [PMID 15231747]; PCM1 (IntAct/BioGRID) [PMID 26638075, 33961781]; PCNT (BioGRID) [PMID 33961781]; PEX14 (BioGRID) [PMID 34079125]; PLEKHA4 (BioGRID) [PMID 31091453]; PLK1 (BioGRID) [PMID 25659891]; PPL (IntAct/BioGRID) [PMID 32296183]; PPP1CC (BioGRID) [PMID 30344098]; PPP4R3A (IntAct/BioGRID) [PMID 26496610]; PRKN (BioGRID) [PMID 35256949]; PRPF19 (IntAct/BioGRID) [PMID 24718257, 28514442, 29395067, 32460013, 33961781, 35271311]; PSMD9 (BioGRID) [PMID 35271311]; RAF1 (BioGRID) [PMID 36244648]; RET (BioGRID) [PMID 26638075, 33961781]; RIGI (BioGRID) [PMID 32513696]; RNF40 (BioGRID) [PMID 33961781]; SGF29 (IntAct/BioGRID) [PMID 26186194, 28514442, 32296183, 33961781]; SHMT2 (BioGRID) [PMID 22658674]; SHOC2 (BioGRID) [PMID 35831314].
KNSTRN interacts with SLC16A11 (IntAct) [PMID 28666119]; SOX2 (BioGRID) [PMID 34732716]; SPAG5 (BioGRID) [PMID 33961781]; SPICE1 (IntAct/BioGRID) [PMID 26638075]; SRMS (BioGRID) [PMID 33961781]; SYCE3 (IntAct/BioGRID) [PMID 28514442, 33961781]; TACC1 (IntAct/BioGRID) [PMID 28514442, 33961781]; TEDC2 (BioGRID) [PMID 33961781]; THAP11 (BioGRID) [PMID 33961781]; TNIP2 (BioGRID) [PMID 27609421]; TRIM24 (BioGRID) [PMID 33961781]; TRIM36 (BioGRID) [PMID 34079125]; TRIM37 (BioGRID) [PMID 33961781]; TRIM4 (BioGRID) [PMID 33961781]; UNC93B1 (IntAct/BioGRID) [PMID 30833792]; USB1 (IntAct/BioGRID) [PMID 26186194, 28514442]; WASHC3 (IntAct/BioGRID) [PMID 32296183]; WHAMMP3 (BioGRID) [PMID 33961781]; ZDHHC17 (IntAct/BioGRID) [PMID 24705354]; ZNRD2 (IntAct/BioGRID) [PMID 28514442, 33961781].
KNSTRN is in a complex with DYNLL1 (CORUM) [PMID 21402792]; PLK1 (CORUM) [PMID 21402792]; SGO2 (CORUM) [PMID 21402792]; SPAG5 (CORUM) [PMID 21402792].